Organism: Mus musculus
Source: Alliance of Genome Resources disease annotations
Evidence codes: IEA electronic annotation

Associated genes (1):
- Klhl7 (kelch-like 7): implicated via orthology, IEA based on KLHL7 (Hsa)

Disease: retinitis pigmentosa 42
A retinitis pigmentosa that has material basis in mutation in the KLHL7 gene on chromosome 7p15.3.
Identifier: DOID:0110386
Synonyms: RP42
Parent terms: is a autosomal dominant disease; is a retinitis pigmentosa
